HIVEP1 (HIVEP zinc finger 1)
Homo sapiens, ChEA3 tissue library, pancreas

Content: genes co-expressed with the factor in samples of this tissue

Co-expressed genes (300):
MTCYBP3, COX6CP13, OLA1P1, EP300, RP11-328C8.2, TPM3P1, MFSD1P1, RP11-334A14.2, NPM1P30, KCTD9P5, RFX7, ATXN7, PHF21A, NUTM2HP, RP11-392A14.9, ETV6, MTND5P2, OCLM, RP11-927P21.12, RPL12P20, USF3, MTND1P11, RP11-82O19.2, MTCO3P17, RP11-548H18.2,
MTND5P26, IDI2, AC008074.1, MTND2P2, KB-1907C4.2, HMGN1P2, RP11-668G10.2, IKZF4, DNAJC19P5, MTCO2P11, OR10D3, MTND4P10, RFKP1, MORF4L1P1, MTATP6P17, KMT2C, KCNJ9, DNAJC19P1, BRD7P4, SPRED3, RLIMP1, RP11-359I18.1, RP11-382B18.5, RP11-571F15.2, YLPM1,
MTND4P14, TRIM33, RP3-425C14.6, REV3L, MASP2, AC012513.4, NIFKP8, RP11-382A20.1, MTND4LP16, AAK1, IQCN, AP004289.2, HIVEP2, MTND6P32, TAS2R15P, ZNF571, RIMKLBP1, MTND5P14, AC131056.6, HNRNPA1P15, RP11-382D8.3, TAC4, RP11-182I10.1, RP11-537I16.2, CABS1,
VEZF1, PRR14L, TET2, RPL36AP33, LATS1, WDR19, CNOT4, RP11-359H3.4, RSL24D1P8, RP11-950K24.2, SOX5, RP11-17P16.2, MTND4LP3, HNRNPA1P29, RP3-406A7.5, HNRNPA1P68, HELZ, UQCRFS1P3, RP11-551G24.2, GPR135, AC004893.10, PSMD10P1, LCOR, EIF4A1P8, SEC24B,
ASH1L, RP1-232L22__A.1, RP5-926E3.1, ASB15, HADHAP1, DENND4A, WAC, RP11-1113C11.2, ZNF746, ANKRD17, GATAD2B, ZNF462, SPEN, HMGB3P7, CLIP3, MTATP6P19, PDZK1P1, RP11-88H1.1, MTCYBP32, NPM1P43, MTND5P15, MTCO3P2, MAMLD1, MTND6P18, HCG19P,
KRTAP2-5P, DNAJC19P6, NCOA6, RP5-1073F15.1, RPS29P24, OR5AU1, SETD2, TECTA, DAO, NFAT5, RP11-289A15.1, MAPK6P3, ALMS1, UBE2Q2P8, RP11-573M3.3, YBX1P8, EBLN2, RP11-809N8.6, AIG1P1, RP11-667K14.8, RP5-859I17.3, PCLO, MAP1B, RP11-434C1.6, EMSY,
RPL7P39, JMJD1C, MTCO2P17, ZDHHC14, NUP214, FCF1P4, RP11-834C11.7, INO80D, RP11-332O19.2, AP000860.2, PXK, PABPC1P3, KMT2A, RP11-775J23.2, MBD5, KCNAB1, TIGIT, AP000687.1, RICTOR, RP11-399E6.2, RP1-298M8.1, MTRNR2L13, TSTD2, RP11-927P21.6, PBOV1,
RP11-509P12.1, MTND4LP24, GPR75, LSM3P4, RP1-37N7.6, DNM1P24, RP11-677N16.1, SMG1, ARID2, PRDM2, CTB-95B16.1, SYNJ1, RBBP6, SOS1, MTRNR2L1, C1QTNF7, MTRNR2L12, SUPT20H, PTP4A1P7, HNRNPA1P76, RP11-403E24.1, H2AZP4, NCOA1, UBQLN1P1, PPP3R2,
RP11-397P13.7, CYB5D1, RP11-274B21.1, RNF32, CTD-2339M3.1, AC006133.3, MTND4LP21, SUMO2P14, RP11-511H9.3, NDUFA5P2, KLF7, RP11-697E2.6, KANSL1, NF1, MTATP6P24, RP11-400K9.2, GPATCH2L, DDX3P1, VN1R17P, RP11-174N3.4, BCOR, DNAJC19P4, NIPA2P1, RP11-136F16.2, MTCO1P11,
AP000641.1, TENM1, TRPC7, PSMD8P1, OR8A3P, RP1-102E24.6, NPIPB6, SCAF4, RPL31P20, SLC10A5, RP3-395C13.1, MLLT10, RP11-159H10.4, ZNF70P1, CEP68, TULP2, AC024067.1, CTD-2325K12.1, PCDHGA7, RPRD2, MTATP6P11, EEF1A1P39, XXBAC-B476C20.11, TAS2R60, MTND4LP22,
MTND3P17, FAM167A, SUMO2P8, PLGLB1, ACR, VN1R82P, ABI2, AC002984.2, C3orf49, SNRPCP4, RP11-814E24.3, RP11-45J1.1, RP11-271K11.5, AC018638.1, RP11-527L4.9, OR7E87P, RP11-710E1.1, RP11-20I6.1, DSCAM, RP5-901A4.4, INVS, HNRNPRP1, BRAF, CALM2P2, DTNA,
HNRNPA3P10, PCM1, RP11-811J10.1, HSPD1P11, CLUHP6, UBN2, AGO2, RPL7P35, BACH2, RP11-444E17.6, RP11-759A9.2, ZNF292, RALGAPA1P1, POU2F1, HPRT1P3, TJP1, RP11-164N20.2, RSL24D1P2, RP11-434C1.5, MTND4P32, RP11-512N21.1, PDC, ZNF442, LHX4, LL0XNC01-177E8.2
